Organism: Homo sapiens
Source: Enrichr library Rare Diseases AutoRIF Gene Lists
Set type: genes associated with a disease
Resource: https://amp.pharm.mssm.edu/geneshot/

Genes (238):
ABCC2, ABCC4, ABCG2, ACTB, ADM, AGTR2, AHR, AIFM1, ALDH1A1, ANG, APOE, AQP4, ATF6, ATG16L1, ATG5, ATG7, BACH1, BAK1, BAX, BCL2, BCL2L1, BDNF, BECN1, BECN2, BRCA1,
BRINP1, C2, C3, C6, CA1, CA2, CA3, CASP3, CASP8, CASP9, CBS, CCL20, CCR2, CCR5, CD14, CD36, CD38, CD4, CD44, CD68, CFTR, CNTF, CX3CR1, CXCL1, CXCL12,
CXCR1, CYC1, CYCS, CYP11B2, CYP19A1, CYP1A1, CYP2E1, CYP7A1, DDIT3, DMD, DSPP, DYSF, EBP, EDA, EGF, ENO2, ERG, ETHE1, F3, FABP4, FADD, FAS, FASN, FER, FOXA1,
FOXO3, FOXP3, G6PC1, G6PD, GABRA1, GABRR1, GALT, GAPDH, GAPDHS, GBA1, GCDH, GFAP, GHRH, GNAT2, GPI, GPX1, GPX4, GRB14, GSK3B, GSR, GSTM1, GSTP1, HCK, HDAC2, HFE,
HGF, HIF1A, HMGB1, HMGCR, HMMR, HMOX1, HNF1A, HNF1B, HSD11B1, HSD11B2, HSD17B2, HSPA5, HSPA8, HTT, ICAM1, ID1, ID3, IGFBP3, IL10, IRS1, ITGAM, KEAP1, KLHL27, LAMP1, LAMP2,
LCAT, LDHB, LDLR, LGALS12, LGALS3, LINGO1, MAF, MAFF, MAFK, MAG, MAP1LC3B, MAPK8, MBP, MGP, MIP, MOS, MTOR, MUC5AC, NAGLU, NAMPT, NF1, NFE2L2, NGF, NMNAT3, NOS2,
NOS3, NQO1, NR0B2, NR3C1, NR4A1, NUCLEOLIN, OAS1, OLIG2, PCK1, PCMT1, PCNA, PEMT, PEX11A, PEX11B, PEX2, PGC, PGP, PHB1, PIK3C3, PIK3R4, PIP, PITX1, PLAUR, PNPLA2, POLE,
POMC, PPARA, PPARG, PPARGC1A, PPM1D, PRKCA, PRKN, PRRX2, PTEN, PTH, PTPRC, RARS1, RCAN1, REN, RFK, RHEB, RHO, RPL13A, SACS, SDHB, SELENOK, SELENOM, SELENON, SELENOO, SELENOP,
SELENOT, SERPING1, SFN, SIAH1, SIRT1, SIRT5, SLC1A1, SLC1A2, SLC40A1, SLC4A1, SLC6A10P, SLC6A8, SQSTM1, STIP1, TBP, TFEB, TG, TGFB1, TLR2, TLR4, TNF, TNFRSF9, TNFSF10, TRPC4, TRPV4,
TST, TUB, TUBB, UROS, UTRN, UVRAG, VASP, VDR, VEGFA, VWF, XIAP, ZAN, ZFYVE1

Gene set: Glyceraldehyde-3-phosphate dehydrogenase deficiency
